Organism: Danio rerio
Source: FishEnrichr library WikiPathways 2018
Set type: genes taking part in a curated pathway

Genes (71):
apc, axin1, axin2, ccnd1, ccnd2a, cd44b, csnk1da, ctbp1, ctnnb1, dvl1b, dvl2, dvl3, fbxw2, fosl1a, foxj1a, fzd2, fzd3a, fzd5, gpc4, gsk3ba, jun, ldlra, lef1, lrp5, map3k7,
mapk10, mapk9, nkd1, nkd2a, nkd2b, pafah1b1b, ppp2cab, ppp2cb, ppp2r1bb, ppp2r2ab, ppp2r2bb, ppp2r3a, ppp2r3b, ppp2r5cb, ppp2r5eb, prkcaa, prkcbb, prkcea, prkcha, prkci, prkcq, prkcz, prkd1, ptpa, racgap1,
rhoab, sox2, tp53, wnt1, wnt10a, wnt10b, wnt11, wnt16, wnt2ba, wnt2bb, wnt3, wnt3a, wnt4, wnt5a, wnt5b, wnt6b, wnt7aa, wnt7bb, wnt9b, zbtb33, zgc:153713

Gene list: Wnt Signaling Pathway and Pluripotency WP1344
